Organism: Caenorhabditis elegans
Source: WormBase anatomy annotations

Genes expressed here (1):
- lin-29 (C2H2-type domain-containing protein;Zinc finger transcription factor lin-29): WBPaper00003403

Structure: B.pppp
post-embryonic cell of pedigree B.pppp
Identifier: WBbt:0007077
Parent terms: is a post-embryonic cell
